GO term: clathrin-sculpted vesicle
Species: Sus scrofa
Database: Gene Ontology annotations
Description: A clathrin-sculpted lipid bilayer membrane-enclosed vesicle after clathrin release.
Identifier: GO:0060198
Synonyms: clathrin sculpted vesicle
Parent terms: is a clathrin-coated vesicle
Aspect: cellular component
Evidence codes: IEA electronic annotation

Genes annotated directly (1):
- PI4K2A (phosphatidylinositol 4-kinase type 2 alpha): is active in, IEA
